Pathway: Synthesis of Prostaglandins (PG) and Thromboxanes (TX)
Species: Rattus norvegicus
Database: Reactome, Enrichment Map gene sets
Identifier: 10184103
Note: members projected from human orthologs

Genes (13):
Hpgds Ptgs1 Cyp8b1 Ptges3 Ptgds Akr1c2 Tbxas1 Akr1c1 Ptges Ptgs2 Ptges2 Cbr1 Ptgis
